Organism: Homo sapiens
Source: KEA3, STRING library
Content: functional partners from STRING

Associated proteins (1084):
FRS3 SIL1 STXBP6 PIK3CD ARF1 RAB42 UNKL PAIP1 RGS13 RAC1 BIRC5 EDA GTF2E2 FRMD8 APBA2 CDC42 ARL4A MARK1 CYB5R4 DUSP16 PPT2 ASB3 TAOK2 UGP2 PKNOX2
GRAP2 CBL ENTPD1 KIF7 RGS16 SASH3 EPHA8 RERG PRKAA2 UBE2E2 SKP1 GAPDH UBE2C VAPB NUAK2 CHKA PRKDC CACNG7 PTPRN UBE2Z PTPN5 KMT2B UBE2U AKT1 DOK3
ALG1 DUSP5 LRIG2 ARL6 ADAMTS20 BOLA2B MAGI3 PLCB1 KIF1B MMD BMP10 ATF7 SNX13 ARHGAP12 GNG7 DOK6 RESP18 MARK2 WBP2NL NKPD1 PARD6A CLK3 RND1 PIM3 NUAK1
ERLEC1 FLII RGS3 RPS6KB1 ANKRD60 CRK ANKRD45 FZD8 GRAPL DNAJC6 GOPC NEURL1B UBE2G1 MYOZ2 HSP90B1 YWHAQ ARF6 PDGFRB MFHAS1 ARL10 LRRK2 TTBK1 E2F3 CNOT12 KRAS
PPP4C ANKDD1B AMPD1 MAPK10 RAD51B CERS1 ARHGAP17 BMP2 HSPG2 NGF SWSAP1 CKLF CASP3 BTRC PSD ADAMTS18 SIK2 MRPL16 ALG2 LINGO1 LRIG1 TP63 INHBB KDM6A DICER1
INSR HACE1 APC2 KIAA1614 ARL17A CLTA NUP98 PHLPP2 ARL8A TAB2 RRAS2 RGS11 MAP2K3 SCRN3 FRAT1 PIK3C3 C6orf58 FKBP3 LNX2 ATAD2B FOXA3 SASH1 MAP3K4 DVL2 SBK3
TAOK1 RAB11B ANKRD65 ANK1 ANK3 MAP3K12 KIF2C RGS10 A1BG-AS1 ETV2 PLCD4 PTPRU UAP1L1 GSK3B PIK3CA PI4KB CSNK2B DOK5 IRS1 SHANK2 OS9 PARD6B DLG3 VEGFA NHERF4
E2F2 HERC5 KIF1A RGS9 FMNL1 SDK2 UBE2B PATJ SHC1 ASNS PTPN3 PTPN9 MTOR RPL10 NUMB NFKB1 DOK2 INPP5D PIK3R6 KIDINS220 ANKAR EFNB1 ARHGAP20 RGS5 FKBP14
UBE2L3 ANKHD1 MAPK12 KIF5C ILKAP AZI2 LRIG3 CCER1 TRAF7 CDC7 PTPRK SCRIB CDC42EP2 FBXO45 RAP2C IGF2BP2 GRM3 FKBP1A SNX18 MAP3K8 RAP1B PTPN1 NF1 KDM5A UBE2K
INHA CILP BIRC2 TBCD PTPN14 ASB8 IRS4 PRKAG2 PRKAR1A RIOK1 KIT RABL2A H3-7 PPEF1 CALN1 EIF4G2 PTPN20 RAC3 STK11 INPP5J MRTFA HELZ2 USP32 CTNNB1 SH3D19
PTPN6 SNW1 TCIM NUMBL RHOC SPNS1 UCK1 PPTC7 DERL3 TNIP3 FGFR4 INPP5K BOK NCAM1 PKM PTPRC ARF3 LRFN2 VPS35 EYS MAPK3 KIF3A BIRC7 KIF2A RASL10B
NSF PLCB2 UBE2O FKBP8 TCOF1 PTEN PIK3R3 CYLD RHOT2 NR2C2 AMH GRIN2A ARL9 PPP2CB VRK1 IGHV3-43D PPM1L PPP2R3C PSMA3 NRBP1 GAB3 PPP5C EGFLAM TSSK6 PTPRE
GSK3A KLF3 DERL1 PTPN12 RHOQ ANKRD53 CTHRC1 PPEF2 ARL3 PPP2R5B TNKS MAPK13 PRKAB2 MAPK8IP2 SERINC2 FLT3 RIOK3 STXBP1 MPDZ PPP1CA PPP3CA ELK4 ANKRD17 KIAA0040 SH3PXD2A
TPR WEE1 PLCG1 VAV1 TRIB1 GPD1L FKBP10 SYNJ1 TNFRSF12A VAPA RAB13 DOK1 CHEK1 GNG3 PDZK1 EFNB2 PTPRJ ARL5A PAK3 RAD51D RAB12 BIRC6 E2F7 ARHGAP27 FXYD1
CDKN2B ZDHHC1 STAT3 RHOA NIM1K ERI1 MYSM1 STXBP2 PLCL1 UBE3C GDF7 RND2 PTPRN2 HUNK RGS1 RHOBTB3 RASGRF1 DIRAS3 PHLDA3 PKP2 PSD2 WDR64 MAP2K6 ZNF622 MAPK14
MIB1 RAB25 MREG USH1C ABI3 LTBP3 YWHAZ GNAQ MAP2K4 SLC33A1 TRRAP DUSP10 SNX9 TRAF6 PLEKHB1 PPM1F TTLL4 DVL3 AEN RAB2A CPLANE2 FKBP5 FN1 NEURL1 PIM2
DROSHA KIF21A RAB39B TUBGCP2 PPP2R5E GRIK1 FAAH MKKS PLSCR1 RASL11A COMMD1 TIGD3 RABGEF1 MAPK4 JADE2 BRD4 ARL8B APLP1 MTUS1 DUSP19 PLCG2 SINHCAF PTPRS MAP3K20 HGS
GNG11 FKBP4 TRIB2 PPP2R5A PRSS12 APC PLA2G5 MAP4K2 MSTN ANKS1B PAK5 CD40 PTPN18 DIRAS1 KIF23 PLSCR3 FRAT2 FKBP9 VAV2 RRAS GDF15 SHC2 ARID2 BRSK2 ARL15
UBE2J1 EIF1AX HSPBP1 COL22A1 EGFR DMC1 ANKRD61 WHRN IQSEC1 ATP2A2 DUSP26 KCTD7 MYL4 MAP3K2 RNASEL MAPK9 SNCA IGHV4-38-2 PIM1 ANK2 RAB11A YWHAG RCC1L ARHGEF12 PTPN13
SEC23A HPCAL4 PECR TGFB1 MEF2C RAP2B DMAP1 ANKRD1 MYOCD ACTA2 RFXANK ZFYVE19 IRS2 PABIR1 NAP1L2 CBLB SYNJ2 RPS27A NOVA1 TMEM115 INS-IGF2 PIGA UBE2W FKBP15 MAP3K15
DVL1 INPP5B EIF4EBP2 MAP4K1 STK40 TRIM23 WDR62 CDK5R1 RHOT1 RAB39A KIF18B TP53 RGS14 GAB1 SLC9C2 PPP2R3A PPM1K MOSPD1 ALG1L2 DOCK6 PLCH2 LRIT3 ETNK2 PI4KA ARL1
PAG1 CASKIN2 GRAP ERAS HRAS SH2D1A CAMK2G MAP3K5 FKBP7 ARL14 RAB4A BMP6 CCAR1 PTPN21 UAP1 BPTF AGBL4 MYCBP2 FRS2 PRKAA1 JUP CASKIN1 YWHAE RHOBTB1 RASL10A
MAPK8IP3 LLGL1 BUB1B ARL5C PPP2R5C BMP8B TMEM106A UBE2I EPRS1 NRAS BAP1 RGS7 TNFSF9 OCRL NEMP1 PTPRR DNAJC12 PTPN4 CSRP3 NHERF2 SH3RF3 LGR5 STOML1 SFPQ CALB1
SH3RF1 LCMT2 TAB1 MRTFB BOLA2 IL12A CARD11 ITSN2 ASB1 EARS2 INPP4B DUSP12 MRAS RGS20 AKT2 CPXM2 PLCB3 PKLR MEF2B PPP2R2B BMP5 IFIT3 UBL7 YWHAH MAP4K5
MPP2 SH2D1B FAM174C PDP2 RPL30 BMP3 TRAP1 DNAJC27 GAK UBE2A ETV6 PPM1N HSPB7 ZFYVE1 PDPK1 PLCE1 UCKL1 KPTN RAD51 PRKAG1 GNB3 IFIT1 OSTF1 DUSP28 BMP4
STXBP5L ZNF33A PPP5D1P GNA11 UMPS PABIR2 PIWIL1 RASD1 DUSP8 IGHV3-15 PPP2CA GRID2IP MAPK11 MARVELD3 ARHGEF25 PTPRA GNGT1 PPM1G MYC TSSK4 BRD3 GDF6 LONRF2 RERGL RAD51C
KCNMA1 KDR RIT2 GATA4 TGFB2 PRR12 WAS BMP8A MIB2 ADAMTS16 TP53RK TRIP13 SORBS2 SHANK1 TLCD2 CAMK2B NOSTRIN EHBP1 NEK9 ERBB4 NEK11 RGS19 RASD2 DDX17 CCNA1
TRIB3 BRD2 FLT4 LLGL2 RHOD LAX1 FKBP11 BMP15 DUSP15 BRDT ETNK1 MEF2A RGS12 UCK2 GDF2 RGS6 GPS1 PPM1E RHOH SNX31 DOK4 FAM81B SAMSN1 MAP2K2 NEK2
TADA2B DUSP7 PTPN11 MAPKAPK3 PP2D1 STYXL2 E2F4 VSNL1 PIK3R4 CHD5 PIDD1 RBM15 AKT3 NFKBIE ANKDD1A UBE2L6 FLT1 MEF2D DNAJC5B PPP3CB RAP1A PTPN22 CSNK1D NTF3 NODAL
IPMK EDA2R PTPRT MAP3K1 PLCZ1 PDZD2 SPOCK2 NEK4 ATCAY CBX4 GDF11 SYNJ2BP PARD3B IGF2 UBE2E3 PTPN7 SLC68A1 RHOU IGBP1 PHKB INPP5E REM2 TBC1D5 RAC2 ANKRD44
SHC4 ANKEF1 HSP90AA1 ABI2 KRTAP12-3 NTF4 WASL KIF5A MAPK8IP1 UBE2R2 JUN PTPRM GYS1 ALG11 PLCH1 RFLNA PTPRG SRSF9 MAP3K6 RBPMS2 PTPRD TSSK3 CDKN2A DDX50 SGK3
BUB1B-PAK6 DMWD YBX2 DZANK1 UBE2E1 GDF5 CENPE SPTBN2 GRIP2 ERBB3 EFNA3 RABL2B DLG2 LRGUK ARID1B PAK2 PIK3C2A PPP2R3B TNIK FMN1 MAP3K14 CMTM8 DUSP4 PTPRF STXBP5
PLCL2 PTPRO ASB7 MYD88 FKBP6 INHBE ATXN2L RHOV PTPRQ PRKAB1 HSP90AB1 PTPRZ1 CD4 RHOB KIF18A HMG20A CYTIP FKBP1B GRIK3 PLCD3 ADGRB2 PPP3CC AHNAK KIF17 LNX1
DOK7 GDF10 CACNB3 KANK2 PAK4 GPN2 CFL2 ARMC10 CASK ABI1 PARD6G NHERF1 GDF9 ARL17B HSF1 MINK1 BIRC3 SFN PTPN2 MAPK1 RHOJ TSSK1B MAP3K13 SRC NCBP1
RGS18 UBE2D1 PPM1A SLC33A2 EDIL3 GRIK2 PIK3C2G NR2C1 IFI27L2 PPM1B PDZD11 ARF4 MAPK15 SLC6A9 ZNRD2 FOXA1 TNK2 MYLK2 DLG5 EFNA1 TAF7L PDP1 RHOBTB2 KIF27 ARHGEF17
RGS4 EFNA5 TAMALIN TNKS2 SHC3 KDM6B UBE2D2 ITSN1 PCNX2 PLCB4 PAK1 MAPK6 CHKB TSSK2 RGS8 RHBDL3 CUL3 PDZD7 POLR3K AGRN LRRK1 IFI44L RASL12 WHR1 SRF
PPP6C NME8 DSTN INPPL1 RHEBL1 INHBC GYS2 RIT1 FKBP2 MKNK2 GEM RAB14 RASL11B SH3GL2 STK24 CBLC TRAF4 IGHV3-11 RAB2B FAM89B UBE2D3 UBE2N NAIP SRCIN1 EIF4E1B
CAMK2A CLIP4 GRIP1 BMP2K RHEB MAP2K1 PIK3CB CABP1 CCSER1 PTPN23 RND3 ARL5B VCP SPNS2 KIF24 MAPK8 RHOF PASK PARD3 GRB2 EFNA2 UBE2T CNKSR1 RAB4B RHOG
GDF1 USB1 RPL10L SLC11A2 CRKL TBKBP1 LASP1 MAP2K5 DIRAS2 MAP4K4 RALA LEFTY1 TBL2 XRCC3 RALGPS1 BMP7 PLSCR2 PPP1CB LRIT1 PTPRH SEC23B ANKRA2 PLCD1 HOMER2 RRAD
MAP3K7 DUSP14 SMG1 TRPA1 ARF5 CAMK2D ASPA PXN MAD2L1 DLK1 RBPMS KIF16B MAPKAPK2 ANKLE1 RGS17 ALG1L1P MAST1 RPGR ZNF365 PPP2R5D DUSP1 INHBA ARL11 HSPA5 KIF19
SH3PXD2B SPNS3 BDNF XIAP INF2 RCOR3 SGK1 UBE2S SPTBN1 RAP2A HPCA CACNA1E SAMD5 ACTC1 ARL13B GDF3 PREX2 STOX1 NOTCH1 NEK1 BIRC8 RALB NKRF EFNA4 REM1
KCNK7 YWHAB DUSP2 MYL3 LEFTY2 FOS MOSPD3 MELK PPP1CC CDC34 PPP2R2C HSPA9 INS IL16 PIK3C2B EIF4G1 ARL4D UBE2D4 MAP2K7 VPREB1 ATXN2 FRMPD2 TICAM2 PTPRB TGFB3
SHISA9 PPM1D AXIN2 ACSBG2 IGF1 CFL1 OSBPL7 EIF4G3 GAB4 TACC1 TSC22D3 WDR38 ELF2 CKS2 SLC11A1 MAPK7 VAV3 AXIN1 IGDCC3 EFNB3 RGS2 DERL2 GAB2 TAF7 OTOGL
RGS21 EHBP1L1 FOXA2 MAP3K3 FKBP1C ARL4C ARL16 DUSP6 IGLL5

Kinase: MAP3K9 (mitogen-activated protein kinase kinase kinase 9)
